Organism: Mus musculus
Source: Alliance of Genome Resources disease annotations
Evidence codes: IEA electronic annotation

Associated genes (1):
- Ptgs2 (prostaglandin-endoperoxide synthase 2): implicated via orthology, IEA based on Ptgs2 (Rno)

Disease: retrograde amnesia
An amnestic disorder that involves a loss of one's pre-existing memories to conscious recollection.
Identifier: DOID:4543
Synonyms: Pre-Ictal Amnesia; pre-ictal amnesias; Pre Ictal Memory Loss; Pre-Ictal Memory Losses; Retrograde Amnesias; Retrograde Memory Loss
Parent terms: is a amnestic disorder
